adrenoleukodystrophy pathway
Rattus norvegicus, Rat Genome Database Pathway Ontology annotations

An X-linked disorder resulting from disturbances in the metabolism of very long chain fatty acids due to defects in the ABCD1 gene.

Identifier: PW:0002505
Parent terms: is a inborn error of brain metabolic pathway; is a X-linked intellectual disability pathway; is a adrenal gland disease pathway
Evidence codes: ISO sequence orthology

Genes annotated directly: ISO from SMPDB (10):
Abcd1, Abcd2, Acsl1, Cpt2, Crat, Crot, Pex11g, Pex13, Pex14, Slc25a20
